Coxsackievirus B3 (strain Woodruff): curated Gene Ontology annotations
Source: UniProt-GOA
Evidence codes: IDA direct assay; IPI physical interaction; ISS sequence or structural similarity

host cell cytoplasm (cellular component, GO:0030430)
- Q66282 (Genome polyprotein): located in, ISS

host cell nucleus (cellular component, GO:0042025)
- Q66282: located in, ISS

protein binding (molecular function, GO:0005515)
- Q66282: enables, IPI with UniProtKB:Q9H3P7 PMID:23572552

ribonucleoside triphosphate phosphatase activity (molecular function, GO:0017111)
- Q66282: enables, ISS

positive stranded viral RNA replication (biological process, GO:0039690)
- Q66282: involved in, ISS

symbiont-mediated activation of host autophagy (biological process, GO:0039520)
- Q66282: involved in, IDA PMID:20861268

symbiont-mediated suppression of host mRNA export from nucleus (biological process, GO:0039522)
- Q66282: involved in, ISS

symbiont-mediated suppression of host translation initiation (biological process, GO:0039606)
- Q66282: involved in, ISS
